Kinase: STK36 (serine/threonine kinase 36)
Organism: Homo sapiens
Source: KEA3, prePPI library
Content: binding partners predicted by PrePPI

Interacting proteins (278):
ABL1, ABL2, ACVR2B, ADRB2, AKT1, AKT2, AKT3, ALK, ANKRD52, ARID5B, ARMC6, ATM, ATR, AURKA, BCL2, BCL2L11, BCL3, BMPR1A, BMPR1B, BRAF, BUB1B, CAMK2A, CAMKK2, CCNB1, CCND1,
CCND3, CCNE1, CCNF, CDC37, CDC42BPA, CDK1, CDK10, CDK11A, CDK11B, CDK13, CDK2, CDK20, CDK3, CDK4, CDK5R1, CDK5RAP2, CDK6, CDK7, CDK9, CDKN2A, CHEK1, CHUK, CLK2, CLNK, CSNK1A1,
CSNK1D, CSNK1E, CSNK2A1, CSNK2A2, CSNK2A3, CSNK2B, DAPK1, DAPK3, DDR2, DMPK, DUSP10, DYRK1B, DZANK1, EGFR, EIF2AK2, EIF2AK3, ELAVL1, EMX1, EP300, EPHB2, ERBB2, ERBB3, ERBB4, ETNK2, FANK1,
FGFR1, FLNA, FRMPD4, FYN, GAK, GDF5, GLI1, GLI2, GLI3, GNAQ, GNAS, GRK1, GRK2, GRK4, GRK5, GSK3A, GSK3B, H3C1, HDAC4, HIPK2, HIPK3, HSP90AA1, IGF1R, IGF2R, IKBKB,
IKBKE, ILK, INPPL1, INVS, IRAK1, IRAK2, IRAK3, JAK2, KALRN, KDM1A, KSR1, LATS1, LATS2, LIMK1, LIMK2, LRRK1, MAK, MAP2K5, MAP2K6, MAP2K7, MAP3K1, MAP3K10, MAP3K12, MAP3K13, MAP3K14,
MAP3K19, MAP3K2, MAP3K20, MAP3K3, MAP3K4, MAP3K7, MAP3K8, MAP4K1, MAPK1, MAPK10, MAPK14, MAPK15, MAPK3, MAPK6, MAPK8IP3, MAPKAPK2, MAPKAPK5, MARK2, MARK3, MARK4, MAST1, MAST2, MAST3, MAST4, MATK,
MEN1, MID1, MKNK1, MKNK2, MMS19, MOK, MST1R, MYLK, NEK10, NEK11, NEK3, NEK4, NEK6, NEK8, NEK9, NFKBIA, NFKBID, NPM1, NRK, NUAK2, OXSR1, PAK1, PAK2, PAK4, PAK6,
PAN2, PASK, PDGFRB, PDPK1, PHKG2, PIK3R4, PIM1, PKN1, PKN3, PLK1, PPARG, PPARGC1A, PRKAA1, PRKAA2, PRKAB1, PRKACA, PRKACB, PRKACG, PRKAR1A, PRKAR1B, PRKAR2A, PRKAR2B, PRKCA, PRKCB, PRKCD,
PRKCE, PRKCI, PRKCQ, PRKCZ, PRKD1, PRKG2, PRKX, PSKH1, PSMD10, PTK2, PTK2B, RAB3A, RAF1, RARA, RB1, RELA, RET, RIPK1, RIPK2, RIPK3, ROCK1, RPS6KA1, RPS6KA2, RPS6KA3, RPS6KA4,
RPS6KB1, RPS6KB2, SFN, SGK2, SIRT1, SMAD2, SMAD3, SMAD7, SMARCA4, SMO, SPAG16, SPEG, SRC, STAT1, STK11, STK24, STK25, STK3, STK31, STK32C, STK33, STK36, STK4, STRADA, SUFU,
SUMO1, TAOK1, TAOK2, TBCK, TEC, TESK1, TGFBR1, THRA, TNKS, TP73, TRAF1, TRAF2, TRAF5, TRAF6, TRIB1, TRIB3, TRIM21, TRIM28, TSSK1B, TSSK4, TYK2, ULK1, ULK2, ULK4, USP7,
WNK2, YWHAE, YWHAQ
